FOXD4L3 (forkhead box D4 like 3)
Homo sapiens, ChEA3 tissue library, pancreas

Content: genes co-expressed with the factor in samples of this tissue

Co-expressed genes (300):
RP11-927P21.7 RP11-261C10.8 PIEZO1 RECQL4 FOXD4 KIF7 BMP4 CICP16 UGT1A1 SLC2A6 UGT1A9 ZDHHC8 CICP18 SCRIB CYBA SLCO4A1 SLC6A20 TNRC18 TONSL ARHGAP39 INPPL1 CPNE7 LAMA5 UGT1A8 GIGYF1
ATP13A1 INTS1 ANAPC2 PKD1P1 SLC52A2 TAOK2 MTND4LP1 ALPG SNAPC4 AP5Z1 CACTIN OBSCN CLUH NDOR1 ABHD16B ANKRD13B SLC26A6 STPG3 PDPK2P BRF1 XYLT2 ALG12 DOC2A CALML6 TUBA3D
CHPF DHX34 LRRC14 NEURL4 DDX11 NKPD1 RHPN1 TBC1D3C ZFP64P1 GHDC PPAN-P2RY11 SBF1 SHH HSD17B1 SLC26A1 HSD17B2 SRMS FOXD4L1 RP11-1348G14.6 EHMT1 FBXL19 RP11-958N24.1 CTD-2302E22.5 DMBT1 SLC16A5
TNK2 GRIN2D AGFG2 OPLAH H3-4 ADAMTS13 SIX5 SACK1H MTA1 CEP170B PCNX3 NUTM2G ZNF335 GATA3 ZNF526 BRAT1 NCDN ANKRD9 ZDHHC11 FBXL18 SLC12A9 FBF1 NECAB3 ZNF865 ZNF316
TYRO3P TIGD5 RP11-566K11.2 RPL31P58 CCDC142 LRFN4 CLCN2 SPIRE2 RIPOR3 YRDCP2 FBXO46 C2CD2L SAPCD2 TMEM120B CAPN10 SLC4A2 SCAMP4 MYBBP1A ABCA2 TAF1C HIGD1AP6 LRP5 ADAMTSL5 SLC1A5 BCAN
TRIM11 MBD3 MFSD12 NAGPA WDR55 AC097721.1 LAMB2 UGT1A10 NCLN SLFN13 KIFC2 CICP5 CTC-281F24.5 KB-1269D1.8 TMUB2 MIGA2 TRMT2A RP11-424M22.1 CLCN7 PNPLA6 RCCD1 SPNS1 SLC29A2 DBF4B MST1
STRA6 RNF123 ESPNL ZC3H18 TBC1D3B SLC52A3 TRIM41 PLPP2 THEM6 RP11-241I20.1 TNFAIP2 KLHL17 AGRP UNC93B1 ABCC10 HCAR1 FANCA SPNS3 C15orf62 FOXL2NB PITPNM1 TOR4A HERC2P9 POLE TRABD
NAGLU SPTBN2 CICP17 RNF215 PLEKHH3 ZNF707 CELSR1 MOGS RIN1 ARAP1 PKD1P6 AGRN GTPBP3 RP11-1H8.4 BMP7 PLXNB1 ZNF646 ARHGAP27 TMPRSS9 INPP5E E4F1 SPATA20 STAG3L1 WDR81 APC2
ZNF517 NRBP2 LMF2 MAN1B1 GLB1L2 FRMD8 TBKBP1 RPL26P9 ZNF696 POLRMT TBC1D3I P3H4 WDR90 TOP3B ZNF341 ALDH16A1 SHMT1P1 RPTOR ATP1A3 RP11-356I18.1 EVPL PAX8 TRPV1 GLI4 SLC4A3
CDH24 MC1R VIPR1 RNF207 AGAP4 AARS2 HSF1 KMT2B JRK BOP1 UGT1A7 SCNN1D TMEM44 UGT1A4 FAAP100 KIF18B PCSK4 ZNF276 ACP4 DDX51 CDAN1 FAM86B3P RP11-1212A22.1 LLNLF-173C4.2 KCNK6
FBXL6 PRKXP1 GGT1 AC121251.1 POU5F1P4 ABCB8 AC108059.4 PHB1P6 CEP164 ATAD3B TBPL2 SNX18P8 RCE1 PTBP1P RBM19 PPP1R26 PIDD1 SPATA3 DUTP2 MUS81 MYO7A ZFP41 DND1P1 AL589743.1 SPDYE3
ZNF74 GRIFIN KAT2A POLG TAS1R3 SPDYE11 CICP14 BICRA PELP1 DVL1 POM121L6P ATG2A HDAC10 LZTR1 MORN1 TRABD2A PLEC PTPN23 POLD2P1 BICDL1 GGTLC5P ANO8 TMEM250 KCNJ14 MED24
